ZNF613 human tf ARCHS4 coexpression
Homo sapiens, Enrichr library ARCHS4 TFs Coexp

Set type: genes whose expression correlates most with the named gene across public RNA-seq samples
Resource: http://amp.pharm.mssm.edu/archs4

Genes (299):
ABRAXAS1, AC005154.8, AC005176.2, AC005336.5, AC006116.22, AC019109.1, AC118758.1, AC141586.5, AC245100.1, ADGRD2, AK4, AKR1D1, AL353898.1, ANHX, AP003068.18, AP4S1, ARHGAP28, ARL13B, B3GNT4, BCAS2, BEND4, BKGD, BNIP3, BNIP3P17, BNIP3P26,
BPIFB9P, BTF3L4, C2orf92, CACYBPP1, CALM2, CCDC163, CD200R1, CD69, CEP112, CFAP97D1, CH17-125A10.1, CHMP1B, CHRNA7, CIAO2A, CIDEB, CNOT2, COG2, COXFA4L3, CRYBB2P1, CSNK1G3, CTC-281F24.3, CTD-2311M21.2, CTD-2587H24.1, CYP4F8, DARS1,
DCAF13P1, DCAF4L1, DHRS3, DHRSX, DNAAF2, DPH5, DPY30, DUSP12, DUSP18, DZANK1, EFCAB7, EIF1AY, ELOC, ERAS, ERV3-1, ESCO1, EXOSC8, FAM197Y2, FAM47C, FAM86DP, FANCF, FGB, FGG, FOXL2NB, FOXS1,
FRMD8P1, FZD3, GABRA3, GLB1L3, GLULP4, GLYATL2, GPBP1, GTF2E1, GTF3C6, H3-3B, HCCS, HDAC2, HDDC3, HERC6, HIKESHI, IDH1, IGLV5-52, IGSF23, IL23R, INHCAP, IP6K2, IZUMO2, KCTD9P6, KIAA1614, KIAA1958,
KLHL13, KLHL7, KLK2, LEAP2, LINC02898, LL22NC03-80A10.6, MACIR, MED17, MED6, METTL5, MPZL3, MRPL13, MRPL42, MRPL47, MRPS14, MRPS22, MSMO1, MTATP6P27, MTBP, MTCO1P40, MTERF1, MTND4P30, N4BP2, NAA25, NANOG,
NAT14, NDUFAF5, NDUFB6, NFKBIA, NKX3-1, NOL9, NPFFR1, NPM1P2, NUDT16L2P, OCLN, ORC3, OSER1, OSTC, PAIP2, PCDHB2, PGM3, PHAX, PHF6, PPIAL4F, PPIAP7, PPP3CC, PROX2, PRR34, PSMA2, PSMC1P1,
PSPH, PSPHP1, PTGR1, PXMP4, RAB1A, RARS1, RASSF4, RBM15, RBM7, RDM1, RFX2, RGS16, RNF207, RP11-106E7.1, RP11-1217F2.22, RP11-14C10.2, RP11-159F24.2, RP11-167N4.4, RP11-173G21.1, RP11-177B4.1, RP11-208G20.2, RP11-208P4.1, RP11-217O12.1, RP11-231P20.2, RP11-24M17.3,
RP11-274B21.3, RP11-288E14.2, RP11-339B21.8, RP11-345J4.5, RP11-381O7.3, RP11-449L13.2, RP11-460N20.7, RP11-488L18.1, RP11-48B14.1, RP11-586D19.1, RP11-693N9.2, RP11-696L21.2, RP11-730A19.5, RP11-74M13.4, RP11-759F5.1, RP11-798G7.4, RP11-79L9.2, RP11-995C19.2, RP11-99A14.1, RP13-198D9.4, RP13-726E6.2, RP1L1, RP4-591B8.2, RP4-675G8.3, RP5-828K20.1,
RPL17P22, RPL21P23, RPL23P10, RPSAP39, RRAS2, RSPRY1, RUNX2, SALL4, SDAD1, SEPTIN7, SIGLEC11, SIM2, SLC25A26, SLC35A5, SMN2, SMU1, SNRPA1, SNX4, SPATA31F3, SSBP2, STAU2, STRBP, SUMO1, SWSAP1, SWT1,
SYAP1, TBXA2R, TET1, TEX56P, THEMIS, TIMCC, TMEM116, TMEM213, TMEM223, TMPOP1, TNPO3, TPM3P9, TRGV10, TRMT112P3, TRNAU1AP, TSG101, TSNAX, TSPAN6, TSSC2, TTC39C, UBE2G1, UBE2N, UBE2V2, UNC93A, UPRT,
UQCRHL, VSIG10, VTA1, WNK3, ZCCHC4, ZCWPW1, ZFAND6P1, ZFP42, ZNF12, ZNF214, ZNF260, ZNF271P, ZNF274, ZNF345, ZNF391, ZNF408, ZNF426, ZNF432, ZNF474, ZNF486, ZNF528, ZNF546, ZNF559-ZNF177, ZNF572, ZNF577,
ZNF605, ZNF606, ZNF611, ZNF614, ZNF626, ZNF649, ZNF678, ZNF69, ZNF705D, ZNF713, ZNF714, ZNF718, ZNF724, ZNF737, ZNF761, ZNF770, ZNF781, ZNF790, ZNF813, ZNF814, ZNF826P, ZNF90, ZNHIT3, ZSCAN12
